Organism: Arabidopsis thaliana
Source: Plant Cistrome DAP-seq (O'Malley et al. 2016)
Assay: DAP-seq on native, methylated leaf genomic DNA
Peaks: 968
Target rule: peak summit from 1,000 bp upstream to 200 bp downstream of the gene start

Genes with a peak near their start (316):
ABCB16, ABCG6, ACR7, AGC2-1, AGD6, ANK1, AP3, APD1, ARF18, ARF2, ARF9, AT1G01225, AT1G01350, AT1G02965, AT1G03106, AT1G04590, AT1G04680, AT1G05150, AT1G05370, AT1G08170, AT1G12030, AT1G13530, AT1G13820, AT1G14260, AT1G18680,
AT1G21950, AT1G23710, AT1G30800, AT1G32260, AT1G33330, AT1G36970, AT1G49032, AT1G52325, AT1G52860, AT1G52870, AT1G56310, AT1G60070, AT1G64050, AT1G64470, AT1G66290, AT1G67420, AT1G69800, AT1G69900, AT1G70209, AT1G70640, AT1G72530, AT1G73050, AT1G74770, AT1G74780, AT1G76670,
AT1G76720, AT1G77280, AT1G78040, AT2G01023, AT2G01680, AT2G05752, AT2G05755, AT2G07362, AT2G07687, AT2G22610, AT2G23672, AT2G28620, AT2G33550, AT2G35605, AT2G37585, AT2G39865, AT2G39870, AT2G40650, AT2G40660, AT2G41830, AT2G44530, AT2G45620, AT2G45780, AT2G46170, AT2G47115,
AT2G47150, AT2G47640, AT3G01210, AT3G03150, AT3G03160, AT3G07250, AT3G10015, AT3G10030, AT3G11740, AT3G11760, AT3G12290, AT3G15200, AT3G15830, AT3G15900, AT3G19540, AT3G22410, AT3G23090, AT3G24230, AT3G24518, AT3G24670, AT3G24840, AT3G25880, AT3G26510, AT3G26580, AT3G26910,
AT3G27050, AT3G27540, AT3G29033, AT3G41761, AT3G41979, AT3G44700, AT3G47543, AT3G47550, AT3G49990, AT3G51230, AT3G51660, AT3G54750, AT3G55070, AT3G57890, AT3G58630, AT3G60490, AT3G60897, AT3G61560, AT3G61670, AT3G61826, AT3G61827, AT3G61829, AT4G00905, AT4G01328, AT4G01330,
AT4G01860, AT4G01865, AT4G01870, AT4G02010, AT4G10500, AT4G11655, AT4G12220, AT4G12230, AT4G13710, AT4G19900, AT4G20080, AT4G22240, AT4G22592, AT4G23930, AT4G24300, AT4G26310, AT4G28430, AT4G28550, AT4G28670, AT4G28690, AT4G30940, AT4G31510, AT4G32160, AT4G35510, AT4G37880,
AT4G38070, AT4G38820, AT5G02615, AT5G03460, AT5G06700, AT5G10020, AT5G10650, AT5G11620, AT5G11980, AT5G13100, AT5G14730, AT5G15510, AT5G17070, AT5G18140, AT5G19257, AT5G22070, AT5G24610, AT5G25080, AT5G39090, AT5G41850, AT5G41860, AT5G47090, AT5G47229, AT5G51840, AT5G51900,
AT5G53110, AT5G55040, AT5G57565, AT5G61620, AT5G64540, AT5G64541, AT5G65440, AT5G66820, ATCHX8, ATFP8, AtS40-3, ATSYP24, BGLU17, bHLH38, BRX, BRXL1, BTI2, BTI3, C4H, CAT6, CCR3, CHX20, CINV1, CKA2, CLV1,
CNGC10, COR314-TM2, CRK26, CRK31, CRK37, CSY3, CXE18, CYP81K2, DHS1, EDL2, EIF2, EMB3136, ERF11, ERF13, ERL1, ERL2, ETFBETA, F3H, FtsHi1, FYD, GRF8, GTE8, HA3, HB-7, HD2C,
HDG4, HMA3, HSFA9, ICK1, ICK5, iqd21, JAZ6, KAT3, KCS18, KRP2, KRP6, LPA3, LPPbeta, LRX3, LSF1, MAP1B, MEE31, MIF1, MIPS1, MIR774a, MIR859, MYB3R-3, NAC003, NAC048, NAKR3,
NCED5, NFU4, NFU5, NIG, NIMIN-2, NOI, NOXY2, NRAMP5, OGG1, OPT3, PFI, PLDGAMMA1, PLDP2, PMM, PNC1, POP1, PP2CA, PPa4, PUB24, PYD4, RALFL22, RBL6, RBR1, RDUF1, RDUF2,
RHD4, RIN4, ROD1, ROPGEF1, RSR4, RTNLB3, SAP5, SDR3, SDR5, SHA, SLT1, SNRK2.3, SPHK1, SPK1, STE1, SUB1, SWI3C, TCP11, TCP9, TET2, TIFY10B, TPPG, TPR1, TRM82, TRP1,
TT5, TUB8, TWD1, UBQ10, VAMP711, VHP2;2, VIK, WDR5b, WEE1, WRKY13, WRKY32, WRKY47, WVD2, XDH1, XIA, XXT4

Regulon: AT3G10030 binding targets
Family: Trihelix
Product: aspartate/glutamate/uridylate kinase family protein
GEO sample: GSM1925667
